Gene group: Peptidase family m17 (M17)
Species: Drosophila melanogaster
Database: FlyBase gene groups
Identifier: FBgg0001521
Child terms with annotated genes: Leucyl aminopeptidases (LAP) (2); Sperm leucyl aminopeptidases (S-LAP) (8)

Leucyl aminopeptidases (LAP) (2):
- grsm (granny smith)
- Dip-B (Dipeptidase B)

Sperm leucyl aminopeptidases (S-LAP) (8):
loopin-1, S-Lap1, S-Lap2, S-Lap3, S-Lap4, S-Lap5, S-Lap7, S-Lap8
